RPSA (Homo sapiens): relations recorded in MSigDB transcription factor motif sets

RPSA has its expression controlled by GABPA; GABPB2; TFCP2; TP53 [PMID 19363521].